# MP_ENHANCED_HUMORAL_IMMUNE_RESPONSE

Organism: Mus musculus
Source: MSigDB 2026.2.Mm, Mammalian Phenotype Ontology

enhanced response of the immune system that mediates secreted antibodies produced in B cells

Members (11):
- Ikzf1 (IKAROS family zinc finger 1)
- Dok3 (docking protein 3)
- Mgat5b (mannoside acetylglucosaminyltransferase 5, isoenzyme B)
- Ifit2 (interferon-induced protein with tetratricopeptide repeats 2)
- Cd8b1 (CD8 subunit beta 1)
- Prkdc (protein kinase, DNA activated, catalytic polypeptide)
- Prkcd (protein kinase C, delta)
- Ighg1 (immunoglobulin heavy constant gamma 1 (G1m marker))
- Lgals2 (lectin, galactose-binding, soluble 2)
- Lgals9 (lectin, galactose binding, soluble 9)
- Niban3 (niban apoptosis regulator 3)

Exact source: MP:0020155
